Gene list: Childhood Lymphoblastic Lymphoma
Species: Homo sapiens
Database: Harmonizome dataset DisGeNET Gene-Disease Associations
Link: https://www.disgenet.org/browser/0/1/0/C0279525
Set type: disease
Association: gene-disease associations curated from genetic association studies
Measurement: genetic association by data aggregation from genome-wide association and other genetic association studies

Genes (77):
ASPG SLC19A1 CDKN2A TLX1 LAMP1 JAK2 MTHFR IL4 CD79A NFATC2 LMO1 BCL2 PTEN KMT2A ALB RPS27 AGFG1 FIP1L1 ARHGAP24 MPEG1 CD99 LMO2 SMUG1 DDR2 BCOR
MCM2 CD47 IDUA AIFM2 TP53 CDT1 PICALM NOTCH1 ZNF521 TCL1B BECN1 PDGFRA RUNX1 FBXW7 FLI1 TNFRSF8 CCR7 MSH2 POMC CDKN2B GADD45A FADD STIL CD19 VAV1
FGFR1 TCF7 PDGFRB SLC7A5 KRT7 BCL6 CD274 RAG1 TTK IL2 CCND1 MECOM TAL1 FAS CDK2 PMEL EWSR1 SCLY MYC TNF LEF1 TCL1A CIC RTEL1 NFE2L3
BCR CCDC88C
